Organism: Homo sapiens
Source: Enrichr library InterPro Domains 2019
Set type: genes whose proteins contain a domain or belong to a family
Resource: https://www.ebi.ac.uk/interpro/

Genes (18):
SFRP1, C4B_2, WFIKKN2, NTN5, SFRP4, SFRP5, FRZB, NTN1, PCOLCE2, ADAMTSL5, SFRP2, C5, PCOLCE, NTN3, C4B, C4A, NTN4, C3

Gene list: Netrin module, non-TIMP type
